fusion of basioccipital and basisphenoid bone
Mus musculus, Mouse Genome Informatics, Mammalian Phenotype annotations of single-gene genotypes

union of the basioccipital and basisphenoid bones into one structure, when this fusion does not normally occur (such as in a species where these bones normally persist as separate entities)

Identifier: MP:0004572
Synonyms: basioccipital and basisphenoid bone fusion; fused basioccipital and basisphenoid bones
Parent terms: is a abnormal basioccipital bone morphology; is a abnormal basisphenoid bone morphology

Genes whose perturbation gives this phenotype (3):
- Chrd (chordin): Chrd<tm1Emdr>/Chrd<tm1Emdr> PMID:12810603
- Tbx1 (T-box 1): Tbx1<tm1Dsr>/Tbx1<tm1Dsr> PMID:15469978; Tbx1<tm1.1Dsr>/Tbx1<tm1.1Dsr> PMID:15469978; Tbx1<tm1Pa>/Tbx1<tm1Pa> PMID:11242110
- Fgfrl1 (fibroblast growth factor receptor-like 1): Fgfrl1<tm1.1Ptew>/Fgfrl1<tm1.1Ptew> PMID:19383940
